Pontocerebellar hypoplasia type 8 ORPHA:324569
Homo sapiens, Enrichr library Orphanet Augmented 2021

Set type: genes associated with a disease
Resource: http://www.orphadata.org/

Genes (101):
- AAMP (angio associated migratory cell protein)
- ADPRS (ADP-ribosylserine hydrolase)
- ADRM1 (ADRM1 26S proteasome ubiquitin receptor)
- AMDHD2 (amidohydrolase domain containing 2)
- APRT (adenine phosphoribosyltransferase)
- ARF1 (ARF GTPase 1)
- ARF5 (ARF GTPase 5)
- ARHGDIA (Rho GDP dissociation inhibitor alpha)
- AURKAIP1 (aurora kinase A interacting protein 1)
- BAD (BCL2 associated agonist of cell death)
- BBLN (bublin coiled coil protein)
- BRMS1 (BRMS1 transcriptional repressor and anoikis regulator)
- BSG (basigin (Ok blood group))
- C11orf68 (chromosome 11 open reading frame 68)
- CD2BP2 (CD2 cytoplasmic tail binding protein 2)
- CDC37 (cell division cycle 37, HSP90 cochaperone)
- CDK2AP2 (cyclin dependent kinase 2 associated protein 2)
- CFL1 (cofilin 1)
- CHMP1A (charged multivesicular body protein 1A)
- CHMP6 (charged multivesicular body protein 6)
- COASY (Coenzyme A synthase)
- COMMD5 (COMM domain containing 5)
- COPE (coat protein complex I subunit epsilon)
- CORO1B (coronin 1B)
- CPTP (ceramide-1-phosphate transfer protein)
- DGCR6L (DiGeorge syndrome critical region gene 6 like)
- FAM174C (family with sequence similarity 174 member C)
- FASTK (Fas activated serine/threonine kinase)
- FBXL15 (F-box and leucine rich repeat protein 15)
- FBXW5 (F-box and WD repeat domain containing 5)
- FPGS (folylpolyglutamate synthase)
- GET3 (guided entry of tail-anchored proteins factor 3, ATPase)
- GFUS (GDP-L-fucose synthase)
- GNB2 (G protein subunit beta 2)
- GPAA1 (glycosylphosphatidylinositol anchor attachment 1)
- GPS1 (G protein pathway suppressor 1)
- HSPBP1 (HSPA (Hsp70) binding protein 1)
- JOSD2 (Josephin domain containing 2)
- LMAN2 (lectin, mannose binding 2)
- LMF2 (lipase maturation factor 2)
- LYPLA2 (lysophospholipase 2)
- MAF1 (MAF1 negative regulator of RNA polymerase III)
- MCRS1 (microspherule protein 1)
- MED16 (mediator complex subunit 16)
- METTL26 (methyltransferase like 26)
- MLF2 (myeloid leukemia factor 2)
- MPG (N-methylpurine DNA glycosylase)
- MRPL28 (mitochondrial ribosomal protein L28)
- MRPL38 (mitochondrial ribosomal protein L38)
- MVD (mevalonate diphosphate decarboxylase)
- NELFB (negative elongation factor complex member B)
- NR1H2 (nuclear receptor subfamily 1 group H member 2)
- NUBP2 (NUBP iron-sulfur cluster assembly factor 2, cytosolic)
- NUDT16L1 (nudix hydrolase 16 like 1)
- OTUB1 (OTU deubiquitinase, ubiquitin aldehyde binding 1)
- PEF1 (penta-EF-hand domain containing 1)
- PGAP6 (post-GPI attachment to proteins 6)
- PGLS (6-phosphogluconolactonase)
- POLR2E (RNA polymerase II, I and III subunit E)
- PPP1CA (protein phosphatase 1 catalytic subunit alpha)
- PPP4C (protein phosphatase 4 catalytic subunit)
- PUF60 (poly(U) binding splicing factor 60)
- RAB1B (RAB1B, member RAS oncogene family)
- RAB35 (RAB35, member RAS oncogene family)
- RBM42 (RNA binding motif protein 42)
- RHOT2 (ras homolog family member T2)
- RIC8A (RIC8 guanine nucleotide exchange factor A)
- RPUSD1 (RNA pseudouridine synthase domain containing 1)
- SCAND1 (SCAN domain containing 1)
- SCYL1 (SCY1 like pseudokinase 1)
- SDF4 (stromal cell derived factor 4)
- SHARPIN (SHANK associated RH domain interactor)
- SIRT6 (sirtuin 6)
- SLC25A1 (solute carrier family 25 member 1)
- SLC25A11 (solute carrier family 25 member 11)
- SLC52A2 (solute carrier family 52 member 2)
- SLC75A1 (solute carrier family 75 member 1)
- SNAPC2 (small nuclear RNA activating complex polypeptide 2)
- SNX17 (sorting nexin 17)
- SPATA2L (spermatogenesis associated 2 like)
- SSNA1 (SS nuclear autoantigen 1)
- STUB1 (STIP1 homology and U-box containing protein 1)
- STX10 (syntaxin 10)
- SZRD1 (SUZ RNA binding domain containing 1)
- TBL3 (transducin beta like 3)
- TMED1 (transmembrane p24 trafficking protein 1)
- TMEM115 (transmembrane protein 115)
- TMEM222 (transmembrane protein 222)
- TMEM250 (transmembrane protein 250)
- TMUB1 (transmembrane and ubiquitin like domain containing 1)
- TRMT61A (tRNA methyltransferase 61A)
- TSR3 (TSR3 ribosome maturation factor)
- TSSC4 (tumor suppressing subtransferable candidate 4)
- TWF2 (twinfilin actin binding protein 2)
- URM1 (ubiquitin related modifier 1)
- WDR18 (WD repeat domain 18)
- YIPF3 (Yip1 domain family member 3)
- ZDHHC12 (zDHHC palmitoyltransferase 12)
- ZFPL1 (zinc finger protein like 1)
- ZNF668 (zinc finger protein 668)
- ZNHIT2 (zinc finger HIT-type containing 2)
